Moyamoya disease 1
Homo sapiens, Enrichr library DisGeNET

Set type: genes associated with a disease
Resource: https://www.disgenet.org

Genes (45):
AAA1, AAAS, ACTA2, ALDH1A2, ANGPT2, APOE, APP, ATP11A, BRCC3, CARD14, CASP3, CBL, CFDP1, DNAH8, DOCK9, ELN, FBXO25, IL10, IL1B, JAZF1, KDR, LRP1, MAGI2, MMD, MMP3,
MMS, MTHFR, MYRF, NLN, PLOD1, PTPN11, RNF213, RPTOR, SBF2, SIX3, SLC3A2, SMPDL3B, SPTAN1, TCN2, TGIF1, THBD, TIMP1, TIMP2, TIMP4, VEGFA
